Relations of Homo sapiens LYVE1 in MSigDB transcription factor motif sets, through Pathway Commons

LYVE1 has its expression controlled by GATA4; HMGA1; JUN; LEF1; MAFG; NFE2; NFE2L1; STAT1.